# Cyanuric chloride

Organism: Homo sapiens
Source: DSigDB
Evidence: PubChem bioassay activity

Targets (1):
- ALDH1A1 (aldehyde dehydrogenase 1 family member A1): Potency 2.2387 uM
